Organism: Homo sapiens
Source: Harmonizome dataset DISEASES Text-mining Gene-Disease Association Evidence Scores
Set type: disease
Association: gene-disease associations from automated text-mining of biomedical literature
Measurement: association by text-mining

Genes (58):
- CPN1 (carboxypeptidase N subunit 1)
- LYZ (lysozyme)
- REN (renin)
- B2M (beta-2-microglobulin)
- TES (testin LIM domain protein)
- CD55 (CD55 molecule (Cromer blood group))
- HIF1AN (hypoxia inducible factor 1 subunit alpha inhibitor)
- CD79A (CD79a molecule)
- SCNN1D (sodium channel epithelial 1 subunit delta)
- HCCS (holocytochrome c synthase)
- NONO (non-POU domain containing octamer binding)
- ERCC5 (ERCC excision repair 5, endonuclease)
- MUC7 (mucin 7, secreted)
- CTCFL (CCCTC-binding factor like)
- TMEM51 (transmembrane protein 51)
- ALPG (alkaline phosphatase, germ cell)
- ALPP (alkaline phosphatase, placental)
- ALPL (alkaline phosphatase, biomineralization associated)
- HLA-G (major histocompatibility complex, class I, G)
- BMP7 (bone morphogenetic protein 7)
- CAPNS1 (calpain small subunit 1)
- NEUROD1 (neuronal differentiation 1)
- ALB (albumin)
- SCG5 (secretogranin V)
- KLHL27 (kelch like family member 27)
- RPIA (ribose 5-phosphate isomerase A)
- NPEPPS (aminopeptidase puromycin sensitive)
- CYSLTR1 (cysteinyl leukotriene receptor 1)
- PRCC (proline rich mitotic checkpoint control factor)
- SRMS (src-related kinase lacking C-terminal regulatory tyrosine and N-terminal myristylation sites)
- NDN (necdin, MAGE family member)
- CP (ceruloplasmin)
- SERPINA1 (serpin family A member 1)
- MEGF6 (multiple EGF like domains 6)
- CRP (C-reactive protein)
- FKBP4 (FKBP prolyl isomerase 4)
- GART (phosphoribosylglycinamide formyltransferase, phosphoribosylglycinamide synthetase, phosphoribosylaminoimidazole synthetase)
- PTH (parathyroid hormone)
- SLC4A1 (solute carrier family 4 member 1 (Diego blood group))
- SP6 (Sp6 transcription factor)
- HLA-A (major histocompatibility complex, class I, A)
- GALT (galactose-1-phosphate uridylyltransferase)
- AMD1 (adenosylmethionine decarboxylase 1)
- UMOD (uromodulin)
- CD68 (CD68 molecule)
- TFE3 (transcription factor binding to IGHM enhancer 3)
- IL2 (interleukin 2)
- ANPEP (alanyl aminopeptidase, membrane)
- GOT1 (glutamic-oxaloacetic transaminase 1)
- PTPRC (protein tyrosine phosphatase receptor type C)
- HLA-E (major histocompatibility complex, class I, E)
- TF (transferrin)
- FTH1 (ferritin heavy chain 1)
- FTL (ferritin light chain)
- SOD2 (superoxide dismutase 2)
- GOT2 (glutamic-oxaloacetic transaminase 2)
- CCL2 (C-C motif chemokine ligand 2)
- SMUG1 (single-strand-selective monofunctional uracil-DNA glycosylase 1)

Set: chronic pyelonephritis
